# rno-miR-759

Organism: Rattus norvegicus
Source: miRDB v6.0
Method: targets predicted by MirTarget, scored from 50 to 100; a score above 80 is most likely real

Predicted targets, score 80 to 90 (26):
Adamts10, C1qtnf6, Ccng1, Cdc40, Col1a2, Dock1, Erh, Fam107a, Fam131b, Fgr, Ghdc, Grid2, Hoxc11, Kif18b, Marchf2, Mbtps2, Nfib, Oprm1, Pafah1b1, Rnase9, Rtn4rl1, Slc22a23, Traf3, Usp46, Zfp592,
Zfp91

Predicted targets, score 90 to 100 (7):
- Adgrb2 (adhesion G protein-coupled receptor B2)
- Apc2 (APC regulator of WNT signaling pathway 2)
- Atp2b1 (ATPase plasma membrane Ca2+ transporting 1)
- Ccnt2 (cyclin T2)
- Chka (choline kinase alpha)
- Ciapin1 (cytokine induced apoptosis inhibitor 1)
- Pcdha4 (protocadherin alpha 4)
